Disease: intracranial embolism
Species: Homo sapiens
Database: Alliance of Genome Resources disease annotations
Description: Blocking of a blood vessel in the SKULL by an EMBOLUS which can be a blood clot (THROMBUS) or other undissolved material in the blood stream. Most emboli are of cardiac origin and are associated with HEART DISEASES. Other non-cardiac sources of emboli are usually associated with VASCULAR DISEASES.
Identifier: DOID:4372
Synonyms: Brain Emboli; Brain Embolism; Brain Embolus; Cerebral Emboli; Cerebral Embolism; Cerebral embolism with cerebral infarction
Parent terms: is a cerebrovascular disease; is a Intracranial Embolism and Thrombosis
Evidence codes: IAGP association of genotype and phenotype

Associated genes (1):
- KL (klotho): implicated, IAGP PMID:16973281
